pemphigus
Rattus norvegicus, Rat Genome Database disease ontology annotations

An autoimmune disease of skin and connective tissue that is characterized by blistering of the outer layer of the skin and mucous membranes (mouth, nose, throat, eyes, and genitals), causing lesions and blisters that are easily ruptured.

Identifier: DOID:9182
Parent terms: is a autoimmune disease of skin and connective tissue; is a bullous skin disease
Child terms with annotated genes: Hailey-Hailey disease (1); pemphigus vulgaris (2)
Evidence codes: ISO sequence orthology

Genes annotated directly (11):
- C3 (complement C3): ISO from CTD PMID:74171
- Cast (calpastatin): ISO PMID:16314468
- Cat (catalase): ISO PMID:22738420
- Cd36 (CD36 molecule): ISO PMID:21255096
- Cd40 (CD40 molecule): ISO PMID:21255096
- Cd40lg (CD40 ligand): ISO PMID:17531537
- Il2 (interleukin 2): ISO PMID:6432916
- Mbl2 (mannose binding lectin 2): ISO PMID:21327568
- RT1-Ba (RT1 class II, locus Ba): ISO PMID:18780165
- RT1-Bb (RT1 class II, locus Bb): ISO PMID:18780165
- RT1-Db1 (RT1 class II, locus Db1): ISO PMID:18780165 | susceptibility, ISO PMID:9347787

Further genes annotated to more specific terms (2):
Atp2c1, Dsg3
